DIFI
Homo sapiens, Harmonizome dataset COSMIC Cell Line Gene Mutation Profiles

cell line derived from -666 (Catalogue of Somatic Mutations In Cancer)

Set type: cell line
Association: gene-cell line associations by mutation of gene in cell line
Measurement: gene mutation by data aggregation

Genes (344):
ABCA12, ACSM2A, ADAMTSL1, ADAMTSL3, ADCY1, ADCY6, ADCY9, ADGRL2, AGAP6, AGL, AGO2, AGTR1, AHR, AKR1E2, ALDH1L1, ANKRD18A, ANKRD62, AP5Z1, APBA1, APC, APOO, ARFGEF3, ARHGAP21, ARHGAP31, ARHGEF18,
ARMC5, ARMC9, ARRB1, ARSH, ARSI, ASAP1, ATG2A, ATP10A, ATP4A, ATP8B4, AVEN, BAHCC1, BBS5, BIRC6, BLTP1, BTN3A1, C1QTNF9, CACNB4, CCDC158, CCDC3, CCDC30, CCDC50, CCZ1, CD247, CD48,
CDC20B, CDC40, CDH9, CDHR3, CFAP58, CH25H, CHGA, CHRM2, CLEC14A, CLIP4, CLTCL1, CNN2, CNTNAP1, COIL, COL21A1, COL22A1, COL25A1, COL4A3, COL5A1, COL9A1, COQ8A, COX18, CPAMD8, CPSF1, CRMP1,
CRTAP, CRYBA4, CRYBG2, CRYBG3, CSN1S1, CTR9, CTSK, CUX2, CYP2A13, CYP4F2, DAB2, DDX12P, DENND5A, DNAH11, DNAH17, DNAH5, DNAH6, DNAH8, DNM2, DOCK2, DSCAM, DUS3L, DYNC1I2, ECM1, ELK3,
EMID1, EP400, EPC1, ESRP2, ETNPPL, ETV1, ETV3, ETV5, EXOC2, FAM171B, FAM78A, FAN1, FAP, FBXO17, FGGY, FLG, FLNB, FLNC, FN1, FOLH1B, FOXC2, FZR1, GABRB3, GABRG1, GEMIN5,
GFM1, GGTLC1, GLB1, GLDN, GMPR, GPAM, GPATCH8, GPER1, GPR37L1, GPRASP3, H6PD, HBS1L, HDAC7, HDHD5, HIVEP1, HRNR, HSPG2, HTR2B, HTR3C, HTR7, ING1, INTS7, JMJD7-PLA2G4B, KCNQ2, KCTD19,
KIAA1671, KIF24, KIF4B, KLF2, KLHL3, KMT2E, KNG1, KRT8P11, KYAT1, LARGE2, LARP1, LGI4, LHCGR, LILRA2, LILRA3, MADD, MAP3K10, MAPKBP1, MATN3, MCM9, MCTP2, MDC1, MED12L, MED16, MIP,
MKKS, MMP10, MON1A, MORN1, MRPL17, MS4A14, MSANTD2, MTMR6, MTTP, MUC2, MUC4, MYLK2, MYO5A, MYO9A, MYOM1, NBEAL2, NEB, NETO2, NIPAL4, NOS3, NPAT, NPR2, NSD1, OBSCN, OR1L4,
OR2T33, OR52J3, OR5D18, OR5D3, OR8H2, OSBPL2, PALM2AKAP2, PARP10, PATJ, PCDH11X, PCDHB2, PCOLCE2, PDE7B, PHACTR4, PHKA2, PI15, PICALM, PIGG, PKD1L2, PKIA, PLAAT3, PLAG1, PLCL1, PLEC, PNPLA7,
POGZ, POMGNT1, PPP1R26, PPP1R9A, PPP2R2D, PRELID3B, PRMT6, PROX1, PTGER2, PTMS, RAB2B, RAB3GAP1, RAD54L2, RALGPS2, RASGRF1, RBM10, RBM12, RERG, RFT1, RNASEH1, RNF157, RNF212, RORB, RPGR, RRP36,
RYR2, RYR3, SARS2, SASH1, SBF1, SCAF1, SCEL, SCN11A, SCN5A, SCO1, SEMA4C, SEPTIN9, SETDB1, SETMAR, SFR1, SLC12A3, SLC15A4, SLC22A25, SLC22A5, SLC26A4, SLC36A2, SLC6A17, SLC7A14, SLC9D1, SLCO1C1,
SLFN5, SLFNL1, SLITRK5, SMC6, SNAI2, SORCS2, SPAG16, SPATA13, SPATA18, SPATS2, SPTB, STAG2, STAT5A, STAT6, STIL, SUPT16H, SUSD1, SYN2, TBC1D16, TBC1D8B, TBXAS1, TCERG1, TCHH, TECPR1, TENM4,
TEP1, TESK2, TJAP1, TLN1, TMEM143, TMEM209, TMF1, TNFAIP2, TNFRSF8, TNNT3, TNXB, TP53, TP53BP2, TREM1, TRIM52, TRMT5, TSPAN10, TTN, TUBB3, TXK, UBASH3B, UBE2O, UBE2W, UGGT2, UGT1A3,
UNC13A, USP21, VAV3, VSIG10L, WDR91, XRCC2, ZBTB38, ZFHX4, ZHX1, ZNF337, ZNF346, ZNF425, ZNF536, ZNF544, ZNF613, ZNF638, ZNF788P, ZP1, ZSCAN32
